Organism: Mus musculus
Source: Alliance of Genome Resources disease annotations
Evidence codes: IEA electronic annotation

Associated genes (1):
- Fgfr1 (fibroblast growth factor receptor 1): implicated via orthology, IEA based on FGFR1 (Hsa)

Disease: atypical chronic myeloid leukemia, BCR-ABL1 negative
A myelodysplastic myeloproliferative neoplasm characterized by the principal involvement of the neutrophil series with leukocytosis and multilineage dysplasia. The neoplastic cells do not have a Philadelphia chromosome or the BCR/ABL fusion gene.
Identifier: DOID:0060597
Synonyms: aCML; atypical chronic myeloid leukaemia; atypical chronic myeloid leukaemia BCR-ABL1 negative; atypical chronic myeloid leukemia; atypical CML; Ph1-negative myelogenous leukemia
Parent terms: is a myelodysplastic/myeloproliferative neoplasm; is a myeloid leukemia
